Compound: GW345098X
Species: Homo sapiens
Database: Probes & Drugs

Targets (13):
- VDAC3 (voltage dependent anion channel 3): inhibitor; biochemical pActivity 5.81
- PI4K2B (phosphatidylinositol 4-kinase type 2 beta): biochemical pActivity 4.54
- PI4K2A (phosphatidylinositol 4-kinase type 2 alpha): biochemical pActivity 4.54
- ADORA2A (adenosine A2a receptor): biochemical pActivity 5.66; cellular pActivity 5.66
- CSNK1G1 (casein kinase 1 gamma 1): inhibitor; biochemical pActivity 5.68
- NQO2 (N-ribosyldihydronicotinamide:quinone dehydrogenase 2): inhibitor; biochemical pActivity 5.69
- TP53RK (TP53 regulating kinase): inhibitor; biochemical pActivity 5.61
- PI4KA (phosphatidylinositol 4-kinase alpha): biochemical pActivity 4.54
- ADORA1 (adenosine A1 receptor): biochemical pActivity 5.13; cellular pActivity 5.13
- PDXK (pyridoxal kinase): inhibitor; biochemical pActivity 5.81
- PI4KB (phosphatidylinositol 4-kinase beta): biochemical pActivity 4.54
- ADORA2B (adenosine A2b receptor): biochemical pActivity 5.06; cellular pActivity 5.25
- GRK2 (G protein-coupled receptor kinase 2): inhibitor; biochemical pActivity 5.62
